# clock

Organism: Homo sapiens
Source: Harmonizome dataset GeneRIF Biological Term Annotations
Set type: biological term
Association: gene-biological term associations from literature-supported statements describing functions of genes
Measurement: association by literature curation

clock circadian regulator. The protein encoded by this gene plays a central role in the regulation of circadian rhythms. The protein encodes a transcription factor of the basic helix-loop-helix (bHLH) family and contains DNA binding histone acetyltransferase activity. The encoded protein forms a heterodimer with ARNTL (BMAL1) that binds E-box enhancer elements upstream of Period (PER1, PER2, PER3) and Cryptochrome (CRY1, CRY2) genes and activates transcription of these genes. PER and CRY proteins heterodimerize and repress their own transcription by interacting in a feedback loop with CLOCK/ARNTL complexes. Polymorphisms in this gene may be associated with behavioral changes in certain populations and with obesity and metabolic syndrome. Alternative splicing results in multiple transcript variants. [provided by RefSeq, Jan 2014] (NCBI Entrez Gene Database, 9575)

Genes (75):
- ADORA2A (adenosine A2a receptor)
- AHR (aryl hydrocarbon receptor)
- AHRR (aryl hydrocarbon receptor repressor)
- ANGPTL2 (angiopoietin like 2)
- AQP3 (aquaporin 3 (Gill blood group))
- ATG14 (autophagy related 14)
- BHLHE40 (basic helix-loop-helix family member e40)
- BHLHE41 (basic helix-loop-helix family member e41)
- BMAL1 (basic helix-loop-helix ARNT like 1)
- BMAL2 (basic helix-loop-helix ARNT like 2)
- BTRC (beta-transducin repeat containing E3 ubiquitin protein ligase)
- CDK5 (cyclin dependent kinase 5)
- CDKN2A (cyclin dependent kinase inhibitor 2A)
- CEBPA (CCAAT enhancer binding protein alpha)
- CLOCK (clock circadian regulator)
- COMT (catechol-O-methyltransferase)
- CRTC1 (CREB regulated transcription coactivator 1)
- CRY1 (cryptochrome circadian regulator 1)
- CRY2 (cryptochrome circadian regulator 2)
- CSNK1A1 (casein kinase 1 alpha 1)
- CSNK1D (casein kinase 1 delta)
- CSNK1E (casein kinase 1 epsilon)
- CTNNB1 (catenin beta 1)
- CYP2E1 (cytochrome P450 family 2 subfamily E member 1)
- DBP (D-box binding PAR bZIP transcription factor)
- DRD2 (dopamine receptor D2)
- ENOX1 (ecto-NOX disulfide-thiol exchanger 1)
- ERN1 (endoplasmic reticulum to nucleus signaling 1)
- ESR1 (estrogen receptor 1)
- FBXL3 (F-box and leucine rich repeat protein 3)
- FGF21 (fibroblast growth factor 21)
- FGF8 (fibroblast growth factor 8)
- FOXO1 (forkhead box O1)
- GADD45A (growth arrest and DNA damage inducible alpha)
- GNB3 (G protein subunit beta 3)
- GUCY2D (guanylate cyclase 2D, retinal)
- HAT1 (histone acetyltransferase 1)
- HERC2 (HECT and RLD domain containing E3 ubiquitin protein ligase 2)
- HUS1 (HUS1 checkpoint clamp component)
- ID2 (inhibitor of DNA binding 2)
- IMMT (inner membrane mitochondrial protein)
- KAT5 (lysine acetyltransferase 5)
- KRAS (KRas proto-oncogene, GTPase)
- MAP2K7 (mitogen-activated protein kinase kinase 7)
- MATR3 (matrin 3)
- METTL3 (methyltransferase 3, N6-adenosine-methyltransferase complex catalytic subunit)
- MIR142 (microRNA 142)
- MRE11 (MRE11 double strand break repair nuclease)
- NOX4 (NADPH oxidase 4)
- NPAS2 (neuronal PAS domain protein 2)
- NR1D1 (nuclear receptor subfamily 1 group D member 1)
- NR1D2 (nuclear receptor subfamily 1 group D member 2)
- PEBP1 (phosphatidylethanolamine binding protein 1)
- PER1 (period circadian regulator 1)
- PER2 (period circadian regulator 2)
- PER3 (period circadian regulator 3)
- PHB2 (prohibitin 2)
- POMC (proopiomelanocortin)
- PPARA (peroxisome proliferator activated receptor alpha)
- PPARD (peroxisome proliferator activated receptor delta)
- PPP5C (protein phosphatase 5 catalytic subunit)
- RAI1 (retinoic acid induced 1)
- RASD1 (ras related dexamethasone induced 1)
- RB1 (RB transcriptional corepressor 1)
- RBM4 (RNA binding motif protein 4)
- RORA (RAR related orphan receptor A)
- RPSA (ribosomal protein SA)
- SERPINE1 (serpin family E member 1)
- SIRT1 (sirtuin 1)
- SUMO1 (small ubiquitin like modifier 1)
- TGFB2 (transforming growth factor beta 2)
- THBD (thrombomodulin)
- THPO (thrombopoietin)
- TNF (tumor necrosis factor)
- XPA (XPA, DNA damage recognition and repair factor)
